Compound: Desvenlafaxine
Species: Homo sapiens
Database: DSigDB
Evidence: approved drug, PubChem bioassay activity

Targets (2):
- SLC6A2 (solute carrier family 6 member 2): IC50 1.5 uM
- SLC6A4 (solute carrier family 6 member 4): IC50 0.017 uM
